Organism: Rattus norvegicus
Source: Gene Ontology annotations
Aspect: biological process
Evidence codes: IEP expression pattern

Genes annotated directly (1):
- Dnaja2 (DnaJ heat shock protein family (Hsp40) member A2): involved in, IEP PMID:15270078

GO term: carbon tetrachloride metabolic process
The chemical reactions and pathways involving carbon tetrachloride, a toxic, carcinogenic compound which is used as a general solvent in industrial degreasing operations. It is also used as grain fumigant and a chemical intermediate in the production of refrigerants.
Identifier: GO:0018885
Synonyms: carbon tetrachloride metabolism
Parent terms: is a halogenated hydrocarbon metabolic process
